GO Biological Process Annotations 2015
Organism: Homo sapiens
Source: Harmonizome

FOXL2, SFRP1, SPINK5, TGFB2 (biological phase; A distinct period or stage in a biological process or cycle. (Gene Ontology, GO_0044848))
HNF4A, NPC1, NR1D1, NR1H3, SEC24A (positive regulation of cholesterol homeostasis; Any process that activates or increases the frequency, rate or extent of cholesterol homeostasis. (Gene Ontology, GO_2000189))
HAP1 (regulation of nonmotile primary cilium assembly; Any process that modulates the frequency, rate or extent of nonmotile primary cilium assembly. (Gene Ontology, GO_1902855))
AK9 (amp phosphorylation; The process of introducing a phosphate group into AMP, adenosine monophosphate, to produce ADP. Addition of two phosphate groups produces ATP. (Gene Ontology, GO_0006756))
AGRP, CFAP20, MC1R, SGIP1 (positive regulation of feeding behavior; Any process that activates or increases the frequency, rate or extent of feeding behavior. (Gene Ontology, GO_2000253))
ANKFY1, AP1G1, LAMP1 (golgi to lysosome transport; The directed movement of substances from the Golgi to lysosomes. (Gene Ontology, GO_0090160))
SCN10A, SCN4B, SCN5A (av node cell action potential; An action potential that occurs in an atrioventricular node cardiac muscle cell. (Gene Ontology, GO_0086016))
KLHL20 (protein k33-linked ubiquitination; A protein ubiquitination process in which a polymer of ubiquitin, formed by linkages between lysine residues at position 33 of the ubiquitin monomers, is added to a protein. (Gene Ontology, GO_1990390))
BCO2 (terpene catabolic process; The chemical reactions and pathways resulting in the breakdown of terpenes, any of a large group of hydrocarbons made up of isoprene units. (Gene Ontology, GO_0046247))
ARFGEF1, CHP1, RAMP1, SLC51B (positive regulation of protein glycosylation; Any process that activates or increases the frequency, rate or extent of the glycosylation of one or more amino acid residues within a protein. Protein glycosylation is the addition of a carbohydrate or carbohydrate derivative unit to a protein amino acid, e.g. the addition of glycan chains to proteins. (Gene Ontology, GO_0060050))
GATA4, GATA5, GATA6, PTK6, SAV1 (intestinal epithelial cell differentiation; The process in which a relatively unspecialized cell acquires specialized features of a columnar/cuboidal epithelial cell of the intestine. (Gene Ontology, GO_0060575))
CMPK1, CMPK2, DTYMK (dudp biosynthetic process; The chemical reactions and pathways resulting in the formation of dUDP, deoxyuridine diphosphate (2'-deoxy-5'-uridylyl phosphate). (Gene Ontology, GO_0006227))
DCPS, NDOR1 (cellular response to menadione; Any process that results in a change in state or activity of a cell (in terms of movement, secretion, enzyme production, gene expression, etc.) as a result of a menadione stimulus. Menadione (also called vitamin K3) is a naphthoquinone having a methyl substituent at the 2-position. (Gene Ontology, GO_0036245))
CDKAL1 (trna methylthiolation; The addition of a methylthioether group (-SCH3) to a nucleotide in a tRNA molecule. (Gene Ontology, GO_0035600))
MOS (establishment of meiotic spindle orientation; Any process that set the alignment of meiotic spindle relative to other cellular structures. (Gene Ontology, GO_0051296))
CCDC39, CCDC40, DNAAF1, NPHP3, PKD2, ZIC3 (determination of liver left/right asymmetry; Determination of the asymmetric location of the liver with respect to the left and right halves of the organism. (Gene Ontology, GO_0071910))
ICAM1 (response to sulfur dioxide; Any process that results in a change in state or activity of a cell or an organism (in terms of movement, secretion, enzyme production, gene expression, etc.) as a result of a sulfur dioxide (SO2) stimulus. (Gene Ontology, GO_0010477))
APRT, HPRT1, PRTFDC1 (adenine salvage; Any process that generates adenine, 6-aminopurine, from derivatives of it without de novo synthesis. (Gene Ontology, GO_0006168))
AZI2, TBK1 (dendritic cell proliferation; The expansion of a dendritic cell population by cell division. A dendritic cell is a cell of hematopoietic origin, typically resident in particular tissues, specialized in the uptake, processing, and transport of antigens to lymph nodes for the purpose of stimulating an immune response via T cell activation. (Gene Ontology, GO_0044565))
KANK2, SIRT1, SNAI2 (negative regulation of response to alcohol; Any process that stops, prevents or reduces the frequency, rate or extent of response to alcohol. (Gene Ontology, GO_1901420))
EXOC3, EXOC3L1, EXOC3L2, EXOC3L4, EXOC8, TNFAIP2 (exocyst localization; Any process in which an exocyst is transported to, or maintained in, a specific location. An exocyst is a protein complex peripherally associated with the plasma membrane that determines where vesicles dock and fuse. (Gene Ontology, GO_0051601))
AQP9, SLC28A3 (pyrimidine nucleobase transport; The directed movement of pyrimidine nucleobases, one of the two classes of nitrogen-containing ring compounds found in DNA and RNA, into, out of or within a cell, or between cells, by means of some agent such as a transporter or pore. (Gene Ontology, GO_0015855))
SLC16A1 (mevalonate transport; The directed movement of mevalonate into, out of or within a cell, or between cells, by means of some agent such as a transporter or pore. (Gene Ontology, GO_0015728))
AGTR2 (mineralocorticoid secretion; The regulated release of any mineralocorticoid into the circulatory system. Mineralocorticoids are a class of steroid hormones that regulate water and electrolyte metabolism. (Gene Ontology, GO_0035931))
PEX14, PEX5 (regulation of protein tetramerization; Any process that modulates the frequency, rate or extent of protein tetramerization. (Gene Ontology, GO_1901090))
PPP3CA (transition between fast and slow fiber; The process of conversion of fast-contracting muscle fibers to a slower character. This may involve slowing of contractile rate, slow myosin gene induction, increase in oxidative metabolic properties, altered electrophysiology and altered innervation. This process also regulates skeletal muscle adapatation. (Gene Ontology, GO_0014883))
ASCL1, CACNA1A, DRD3 (musculoskeletal movement, spinal reflex action; Involuntary movement caused by the application of a stimulus to an organism and a subsequent movement. The signal processing of this movement takes place in the spinal cord. (Gene Ontology, GO_0050883))
GBX1, NRP1 (sensory neuron axon guidance; The process in which the migration of an axon growth cone of a sensory neuron is directed to a specific target site in response to a combination of attractive and repulsive cues. A sensory neuron is an afferent neuron conveying sensory impulses. (Gene Ontology, GO_0097374))
JAML, PIK3CD, PIK3CG, TREM1 (neutrophil extravasation; The migration of a neutrophil from the blood vessels into the surrounding tissue. (Gene Ontology, GO_0072672))
BMP7, HNF1B, PAX2, PAX8 (negative regulation of stem cell maintenance; Any process that stops, prevents or reduces the frequency, rate or extent of stem cell maintenance. (Gene Ontology, GO_1902455))
